# HINFP (histone H4 transcription factor)

Organism: Homo sapiens
Source: DoRothEA
Confidence scale: A (highest, curated) to E (lowest, predicted from motifs or co-expression)

Confidence C, positive mode of regulation (16):
- USP48 (ubiquitin specific peptidase 48)
- C2CD2L (C2CD2 like)
- MPZL1 (myelin protein zero like 1)
- ABT1 (activator of basal transcription 1)
- TBXAS1 (thromboxane A synthase 1)
- SUN2 (Sad1 and UNC84 domain containing 2)
- GPN1 (GPN-loop GTPase 1)
- CCDC9 (coiled-coil domain containing 9)
- IRAG1 (inositol 1,4,5-triphosphate receptor associated 1)
- ATF7IP2 (activating transcription factor 7 interacting protein 2)
- CYB5R4 (cytochrome b5 reductase 4)
- SEPTIN9 (septin 9)
- RUNX1 (RUNX family transcription factor 1)
- REEP5 (receptor accessory protein 5)
- PPP1R9B (protein phosphatase 1 regulatory subunit 9B)
- ACBD5 (acyl-CoA binding domain containing 5)
